# coiling frequency decreased WBPhenotype:0002299

Organism: Caenorhabditis elegans
Source: WormEnrichr library Phenotypes WormBase 2018
Set type: genes associated with a phenotype

Genes (78):
- 21ur-14100 (ncRNA)
- 21ur-2262 (ncRNA)
- 21ur-4260 (ncRNA)
- 21ur-4646 (ncRNA)
- 21ur-5158 (ncRNA)
- 21ur-7268 (ncRNA)
- 21ur-8078 (ncRNA)
- acc-4 (Acetylcholine-gated ion channel acc-4;Ligand-Gated ion Channel)
- acr-18 (AcetylCholine Receptor)
- acr-19 (AcetylCholine Receptor)
- acr-21 (AcetylCholine Receptor)
- C27H5.10 (ncRNA)
- C27H5.9 (ncRNA)
- daf-3 (Smad protein daf-3)
- daf-5 (Ski protein homolog)
- daf-7 (Dauer larva development regulatory growth factor daf-7)
- dat-1 (Sodium-dependent dopamine transporter)
- del-4 (Amiloride-sensitive sodium channel)
- del-7 (Acid-sensing ion channel 1-like)
- del-9 (DEgenerin Like)
- delm-1 (DEgenerin Linked to Mechanosensation)
- dpy-20 (Protein dumpy-20)
- egl-1 (Programmed cell death activator egl-1)
- egl-14
- egl-15 (Myoblast growth factor receptor egl-15;receptor protein-tyrosine kinase)
- egl-17 (uncharacterized protein)
- egl-18 (Putative transcription factor egl-18)
- egl-24
- egl-36 (Potassium voltage-gated channel protein egl-36)
- egl-37
- egl-4 (cGMP-dependent protein kinase;cGMP-dependent protein kinase egl-4)
- egl-40
- egl-44 (TEA domain-containing protein;Transcription enhancer factor-like protein egl-44)
- egl-50
- egl-6 (G-protein coupled receptors family 1 profile domain-containing protein)
- egl-8 (1-phosphatidylinositol 4,5-bisphosphate phosphodiesterase;1-phosphatidylinositol 4,5-bisphosphate phosphodiesterase beta egl-8;Phosphoinositide phospholipase C)
- flp-1 (SQPNFLRF-amide)
- flp-10 (FMRF-Like Peptide)
- flp-18 (SVPGVLRF-amide 3)
- gar-2 (G-protein coupled receptors family 1 profile domain-containing protein;Muscarinic acetylcholine receptor gar-2)
- goa-1 (Guanine nucleotide-binding protein G(o) subunit alpha)
- gpa-16 (Guanine nucleotide-binding protein alpha-16 subunit)
- ins-22 (putative insulin-like peptide alpha-type 2)
- ins-4 (putative insulin-like peptide beta-type 1)
- lev-8 (AcetylCholine Receptor)
- lin-39 (Homeobox protein lin-39)
- mec-10 (Degenerin mec-10)
- mod-5 (Transporter)
- nca-2 (Ion transport domain-containing protein)
- nlp-18 (Neuropeptide-Like Protein)
- nlp-20 (Neuropeptide-Like Protein)
- nlp-3 (Neuropeptide-Like Protein)
- npr-10 (G-protein coupled receptors family 1 profile domain-containing protein)
- npr-13 (G-protein coupled receptors family 1 profile domain-containing protein;G_PROTEIN_RECEP_F1_2 domain-containing protein)
- npr-20 (Thyrotropin-releasing hormone receptor)
- npr-9 (Galanin-like G-protein coupled receptor npr-9)
- pdl-1 (Phosphodiesterase delta-like protein)
- ser-4 (G-protein coupled receptors family 1 profile domain-containing protein)
- snf-1 (Sodium: Neurotransmitter symporter Family)
- snf-10 (Transporter)
- snf-2 (Transporter)
- snf-4 (pseudo)
- snf-5 (Sodium-dependent transporter snf-5)
- snf-6 (Sodium-dependent acetylcholine transporter)
- snf-7 (Transporter)
- snf-8 (pseudo)
- sup-9 (Two pore potassium channel protein sup-9)
- T14B1.1 (DUF4116 domain-containing protein)
- unc-103 (Cyclic nucleotide-binding domain-containing protein;Potassium voltage-gated channel unc-103)
- unc-108 (Ras-related protein Rab-2)
- unc-16 (JNK-interacting protein)
- unc-31 (Calcium-dependent secretion activator)
- unc-60 (Actin-depolymerizing factor 2)
- unc-77 (Sodium leak channel NALCN)
- unc-80 (Protein unc-80)
- unc-89 (Muscle M-line assembly protein unc-89)
- unc-98 (Zinc finger protein unc-98)
- ZK1010.t1 (tRNA-Ser)
